Organism: Homo sapiens
Source: Enrichr library Allen Brain Atlas 10x scRNA 2021
Set type: marker genes of a cell type
Resource: https://portal.brain-map.org/

Up-regulated or higher (1103):
KCNJ4, NDUFV1, KBTBD2, SYNGR3, RNFT1, TCTN1, DSEL, ZNF571, LOC101926943, NUP98, LOC105373575, VPS26A, ZC3HC1, EIF1AX, UBE2Q2, COPG1, DISP1, FILIP1L, RHOT2, COPS3, RBMX, MIR22HG, DLEU7, MEAF6, PPIL2,
SLC7A5, RBBP4, TAB3, CHD8, RAI14, CDC25B, IL36R, RAC1, DAG1, SLC37A3, LSS, NUP214, CBL, LOC202181, LOC105369477, ERP29, NCR3LG1, ABHD6, PRRC2A, LRRC42, CCM2, GSTO1, SRSF9, HDIP1, PLCXD2,
NDUFB2, ENPP4, MACROH2A2, LOC105377462, CIAPIN1, LOC105373661, SSBP4, ZNF273, FAU, PPP4R3A, LARP4, SLC25A22, GHITM, DCTN4, COX8A, RTTN, ADAMTS10, PFKP, LOC105375967, BCAP31, PPP2R1A, LRRC4B, RALA, ZBED11, KLHL9,
ENSA, RMI1, ACBD3, GPR85, ATP5PD, PTOV1, SNHG7, RNF121, PEX14, SULF2, SMARCC2, ANKAR, VPS4A, FLNB, BLCAP, SMG9, ZNFX1, TMEM259, HLA-A, ZNF280C, SHISA5, IFT88, LOC100996724, NHLRC2, AHDC1,
NNAT, IP6K2, HNRNPA1, UBA2, GNB2, HLA-F, TAPT1, LOC100996732, ACP1, SDCBP, ACIN1, FEZ2, BRD3, EIF4E2, SPIN3, FH, TOMM70, HAX1, REX1BD, MYO19, YTHDC1, SPRY3, UTP6, SEC11C, LOC105371671,
THRA, SUSD6, PTPA, SNRNP35, LOC102723390, AGPAT3, LOC100287290, SYNGAP1, CELSR2, PIGL, SMARCA4, RAB10, ARAP1, ATG9A, NCAPD3, MTBP, ZNF667-AS1, TMEM168, SEPTIN6, NPIPA5, STX18, UPF1, C4orf33, EIF3A, TTC5,
ZNF140, MRPS5, ATOX1, PSMD2, TIGD7, CYB5B, RNF168, TCP11L1, PIP4P1, SLC7A5P2, LINC01000, DEF8, TRIM23, TXNDC12, FAM131A, CX3CL1, GRB2, EXOC7, AP1S1, RPAIN, GET4, PAFAH1B2, THUMPD3-AS1, BRSK2, CSGALNACT2,
TK2, RCAN1, TSTD3P, LOC646241, LOC100287944, LINC00674, ELOVL7, ILK, COG3, NUFIP2, ARPC3, DCTN5, PPP1R14C, SYT12, HPS3, ALG9, KHDRBS1, ELOVL5, MTHFR, DYNLT3, SRSF6, RPS3A, SETD7, ATF4, LOC105371133,
TAPT1-AS1, METTL6, SARS1, ARMCX2, PSMD7, CHCHD10, NIPSNAP2, APH1B, P4HB, WAPL, RACK1, RUNDC3A, TMEM145, WBP1L, ELP3, ACADVL, SULT1A1, GABRA5, MBLAC2, MGC72080, AGPAT1, FAM199X, ST13, RPS7, TMEM134,
ZNF354A, CEP44, SHFL, CHKB-DT, ARK2C, RNF214, FARSA, CETN3, S100A6, HSD11B1L, STAU1, ZNF512, RPL8, RNF185, POT1-AS1, GAN, MGMT, CD59, BBS4, DLEU2, PNPLA8, GDI1, SLC27A4, ZFR2, DDOST,
OTUB1, SEMA4D, SLC2A3, SELENOT, RNF216P1, EEF1A2, RPS4X, RBM27, PDE4A, ENO1, HMGXB3, MTMR14, RPL6, TTC9B, PTP4A1, GARS1, MAPKAPK5-AS1, ARRB1, ZNF875, FBXO22, PPP1R35, GNAI2, FEZ1, ZNRF2, FLOT1,
KRABD4, MTPAP, ABHD3, EIF2S3, MCRIP1, GPR162, TCEAL4, DNAJC5, GLYR1, LOC105377484, C19orf25, AARS1, RNH1, COPS2, C12orf76, TBCEL, WTAP, H3-3B, DLEU1, RAB14, CHERP, ZMAT3, MRFAP1, PRDX2, VSTM4,
MRFAP1L1, GPR75-ASB3, ZCCHC14, GORAB, INPP5A, WIPI2, KHSRP, SNX2, ABLIM3, UBE2QL1, CNOT11, MAP3K14, MAPRE3, LOC105376214, SIRAL1, TPTE2P1, ADSL, ZNF544, ZNF12, DRC9, COQ10B, ZNF343, NIPA2, JPT1, RNF10,
TCEAL2, SYN1, TUBB3, CNRIP1, SDF2, ATP8B4, VBP1, ATP11A, PCMTD2, SLC25A6, ZBTB4, SH3BGRL3, AHSA1, NAT9, CRIPT, UHMK1, GPSM1, GFM2, DCP1A, ARSB, ZNF664-FAM101A, HCFC2, TACC2, HM13, NAA15,
ZNF821, SDHA, SIAH1, TNS1, TRIM3, WBP2, CACYBP, ACTR3, RAB4A, ATP13A1, LIPE-AS1, SAP18, MAP2K2, DUSP1, CARINH, HSD17B11, ELAVL1, LDHA, ZSCAN18, CRYZL1, MAPDA, SERTAD4, GFOD2, PRKRA, SGSM2,
ZNF585B, ARHGAP33, RFPL1S, VPS29, LRP2BP, GABPB2, EID1, EIF2B3, PRRT2, DPH6, DYNLRB1, AGAP3, PGP, YARS1, DLG5, KCMF1, TAMM41, SOCS2, DUSP8, OGFOD1, ADGRF2P, ATP5IF1, ZNF397, KLC4, DVL1,
LYPD1, PDZD7, ADCY5, SNX18, UBE2Z, TPI1, FAM162A, RHBDD2, JAG1, SYMPK, TMEM50A, CHLSN, REPIN1, GTF3C1, LOC105377076, FSTL3, TOP3A, PSMC6, JADE2, TRNAU1AP, CEP19, TRMT10C, XIST, UNK, LOC100128398,
DAD1, ADAM9, DCTN3, SLC25A4, PPIP5K1, TXN, ANKRD36BP2, TENT4A, CYP51A1, PTGES2, SCRN1, SCARB1, ALKBH5, FKBP4, GASK1B, FBXW2, ASB6, TCEAL6, BANP, SLC12A6, ECHDC1, GAK, FAM193B, PGK1, OAZ2,
SMDT1, CCDC77, LRP11, NAA30, LOC100506844, ZNF841, MED1, NDEL1, DNMT3A, THOP1, SPTSSA, GALC, CCAR2, TSPYL2, ZFHX2, GDI2, EGLN1, RRAGA, EIF4H, THAP5, OTUD5, PUS7, SNCB, STAM2, ZNF432,
CLINT1, USB1, ADAM20, GPS1, ATP6V0D1, GABPB1, VXN, SDHAP1, SNRPD1, MCMBP, POLI, HNRNPL, ANKRD18DP, B3GAT1-DT, HRK, PIM3, RNPEPL1, ASCC2, CRK, CHMP5, TUBGCP3, HLA-C, DCTN1, ATMIN, EPHB2,
ATG4B, SLC9A8, XRCC6, SBF1, MTERF4, PHF12, NSMF, UBE2L3, NEUROD2, NFYB, CDKL2, CIZ1, TPPP, ARPC5, HDAC3, GOSR1, PTP4A2, LYRM9, DNAJC16, PIP5K1C, LOC105373568, LOC101928957, HNRNPM, IGBP1, SERTAD2,
LETM1, ABCB7, RUVBL1, TMEM72-AS1, LSM1, ADCYAP1R1, B2M, RTN2, GRIK5, TOMM6, INTS7, SQSTM1, RAB11B, LOC100289230, COA5, RBM3, MAP1A, HPS1, IFT54, KLHL12, POLR2C, CDIP1, CDC23, TMLHE, EXOSC9,
STX17, CCND3, MORN4, NEIL1, VPS39, CCDC149, NAT10, YY1AP1, SLC9A6, LOC105370324, MOAP1, GFPT1, SELENOF, PRKCZ, FADS3, NUDT21, CTDNEP1, SLC75A1, OSTM1, ERGIC1, CHD3, UNC119, ZNF639, LOC105376968, UBE2Q2P1,
LOC105378672, UBXN6, GOLGA6L9, RBM41, CD55, LOC100129361, CSNK2A2, GIPC1, PRIMPOL, SUCO, CASTOR2, RWDD2A, C6orf89, HSPA8, SLK, EMC7, KCNK4, CCT8, RTF1, FZD6, C17orf75, SHANK1, LINC00869, DHRS11, TGOLN2,
ARF1, LOC105373179, ZNF341, KBTBD6, ZNF10, SLC35G2, TIPRL, ACO1, NAP1L2, MARK4, E2F4, ANXA7, ZCCHC17, CCNDBP1, TRIM27, SUPT5H, C10orf88, PKD1P6, LOC105373216, TIMM9, TAF1B, CDIPT, GUSBP2, TMEM59, LRRC37B,
CCDC28A, TRIM28, BOC, TMEM87A, EIF2AK2, SMPD3, CTBP1, TIMM23B, C19orf12, ZCCHC10, CARS1, BRD7, PPIB, CEP41, PABPC1, VPS35, NUB1, NEURL1, GRAMD1C, DLG3, BICD2, SMARCA1, IARS2, PGBD1, ARHGDIG,
UBXN7, TRIM13, ZNF133, ANXA6, KCNA6, NBR1, FAM219A, FGF1, SLC7A6, PRKACA, ZNF428, SUDS3, SLC22A5, GNB4, GFM1, DHX57, NIPA1, DAPK3, MCTS1, MPP2, B4GALNT4, TAF12, PDXDC2P, UBA5, PAK2,
NPTX2, PDIA2, USP37, PNMA8A, BRI3BP, AASDH, ZNF580, PTPRG-AS1, NDUFAF7, LZIC, MRPL35, VAMP7, ALDH18A1, BORCS5, SLC25A39, PKIB, AP2S1, GPR12, DNAJA4, MARCHF5, DENR, RBM17, NEK7, ARFGAP1, CLCN4,
THAP6, COQ4, TMEM25, PRMT2, XPO5, CHST1, PKD1L1, ANXA5, PLPBP, YTHDF1, TET2-AS1, FIS1, ARF3, FKBP8, ARLN, RPS6KB1, LINC00667, C6orf62, EP400P1, CFL1, FAM66D, CELF3, SMARCB1, P4HA1, TPTEP2-CSNK1E,
APAF1, APBB1, WSB2, LOC105373850, TAF3, CLIC2, CEND1, POLL, GPD1L, CPNE3, CISD2, ARMC1, DGAT1, MYL12B, CYB5D2, LOC105374450, TOLLIP, PPP2R1B, PAIP1, CECR7, DDX42, AFG3L1P, PPP1R11, BRWD3, PSMD3,
CAPRIN1, ZNF471, SETDB1, QRICH1, HSPBAP1, SSR1, ZBED5, LOC101927340, GATD1, HOOK1, NME3, GABARAP, MARS1, STAG3L5P-PVRIG2P-PILRB, N4BP1, AP1B1, MAGEF1, XPOT, RAD21, ATP5MJ, BCL2L1, CDC42BPB, EIF3F, MAPK1IP1L, TMEM184B,
TTL, KDM5C, SCGB2B2, ZNF585A, PCBP1, COPS7B, SAR1B, CYYR1-AS1, EDF1, VDAC1, ZNF25, CSRNP2, METTL3, NDUFB11, HMGB1, LOC105379085, PSMD9, BTBD1, LOC101928283, ERGIC2, MT-ND5, SLC25A25, TMEM240, ZC4H2, UBE2V2,
MED8, LIAS, NT5DC3, LASP1NB, KLHL1, SSU72, EEF2, H2AZ1, CCT4, MTM1, TOR1AIP1, ARSK, STK24, ZNF226, ARHGAP25, MRPS35, TSEN2, PLEKHB2, KSR1, ILKAP, STXBP3, NCOA4, NARS1, PHF24, PSD,
TMEM179, SUCLA2, THYN1, MATCAP1, NOC2L, PNMA1, TMUB2, ZDHHC18, RABAC1, LOC102724832, DDX18, TCEAL9, ICE2, TMEM70, KDSR, CEP68, TMED8, TIMM10B, RAB5C, PFKL, OSBPL11, TLK2, WASHC4, LOC102724364, TYK2,
MIR9-3HG, PRANCR, RAB5A, EZH1, SH3GL1, CGGBP1, KDM7A, RPS8, TALDO1, USP12, MRPS6, CPNE1, RNF7, TRIR, HIF1A, PPP1R37, PRDX1, NCDN, ZBTB43, FOXK1, NVL, PARP6, ATP6V1D, SLBP, TMEM179B,
DPM2, LRRC20, FAM53C, TUBA4A, SGTB, RRAGD, NAB2, LOC728392, WDR44, BNIP3, ACAT2, WDR75, PACS2, PDCD7, CAB39L, EI24, MAFG, SLC22A15, COX15, NUP210, MTMR9, MMUT, CORO2A, HERPUD1, RANBP6,
GDAP2, ATAD3B, CBX5, ZMIZ1, CLN8, KLHL4, ZBTB44, GID8, METTL5, IDI1, PPP1R8, MXD1, SLC35F5, RHOU, PRKAA1, PITHD1, POLR2K, CREM, MRPL34, MRPS21, ATXN2L, C9orf78, ZFP37, USP30, ARMH4,
EXOC3, ZNF135, TMEM33, TUBB, ARCN1, ZMPSTE24, PDK2, DDX50, MPHOSPH6, NOP58, XRN2, LYRM2, DGUOK, METTL16, PSMB3, ZFAND5, VGF, RDH11, PSMC1, NRBP2, PRDM4, CTTNBP2NL, FAM131B, DROSHA, RIMS4,
NDUFB9, SNRPB2, INTS8, NPIPA1, LINC01089, ZNF331, FBXO38, EML2, ZNF718, SNHG6, SH3BP5, ACOX3, RIOK3, BRD9, EXTL3, UBC, GK, SUPT16H, ZNF708, HDAC10, YIPF6, CEP97, TMEM87B, ZNF84, CD164,
FEM1B, VTA1, NAMPT, SPAST, SETD1B, PPP2CA, INSYN2A, NUCB1, NUTM2F, PHYKPL, ATAT1, GPX1, PPIEL, AGGF1, AP2A1, SWAP70, CENPT, RIGI, RPL39, SPRYD7, MBOAT7, PPP2R3A, USP1, SLC25A32, DENND11,
LOC101928816, RHBDD1, ARHGAP35, RBFA, PTPRN, CHCHD2, STAC2, CCNL2, FAM66B, SYAP1, ZNF83, CCKBR, SMIM14, MSL1, CCT3, RO60, NAA20, NUDT16L1, ATG16L1, SRP68, RHOA, UGCG, PAIP2, DCUN1D5, SNHG29,
LMTK3, ABHD17A, MSRB2, SNX4, TRAPPC3, LOC105370286, RSL1D1, PRPF39, ZNF302, USP5, UTP25, CNTNAP1, HDLBP, CORO1C, SSBP1, SOCS7, MRPL43, TUSC1, EIF4E, OCRL, ZNF283, PURB, ELMO2, GCLM, NT5C3A,
ZNF770, ARL5A, DYRK4, IP6K1, MEG8, FOXG1, SIN3B, FAM177A1, SARM1, TNPO2, FARP2, C1orf52, RPS5, STRAP, ZNF510, ATP5PB, NOL8, SMC1A, VKORC1L1, IRS2, RRM1, CCDC85B, MTA1, RAB11A, ACOT7,
BPNT2, SEC61A2, BCLAF3, ADCY3, RNF187, SIRT1, KLF9, SMG1P3, PSEN1, ZNHIT3, CDS2, ARF5, ZMAT1, CD151, AURKAIP1, SMURF2, HYOU1, ZNF14, TMED4, ITGA7, AGPAT5, EIF5B, CAND2, PTGES3, TUSC2,
XPNPEP1, NAP1L5, KLHL22

Down-regulated or lower (24):
KLF12, DAB1, FARP1, KCNAB1, FRY, LSAMP, SLC12A5, PTPRK, SRGAP3, KCND2, ADARB2, OSBP2, BACH2, TAFA2, SCN1A, FRMD5, CNTNAP5, NPAS3, TENM2, TESPA1, RORA, OPCML, KCTD8, KCTD16

Gene list: Human Exc L6 FEZF2 PDYN
